Organism: Sus scrofa
Source: Gene Ontology annotations
Aspect: biological process
Evidence codes: IBA biological aspect of ancestor; IEA electronic annotation

Genes annotated directly (3):
- DDC (dopa decarboxylase): involved in, IBA
- TPH1 (tryptophan hydroxylase 1): involved in, IEA; IBA
- TPH2 (tryptophan hydroxylase 2): involved in, IEA

GO term: serotonin biosynthetic process
The chemical reactions and pathways resulting in the formation of serotonin (5-hydroxytryptamine), a monoamine neurotransmitter occurring in the peripheral and central nervous systems, also having hormonal properties.
Identifier: GO:0042427
Synonyms: serotonin anabolism; serotonin biosynthesis; serotonin formation; serotonin synthesis
Parent terms: is a serotonin metabolic process; is a indole-containing compound biosynthetic process; is a phenol-containing compound biosynthetic process; is a primary amino compound biosynthetic process
